Organism: Homo sapiens
Source: Enrichr library GO Biological Process 2026
Set type: genes annotated to a Gene Ontology biological process
Resource: http://www.geneontology.org/

Genes (21):
- ADAMTS12 (ADAM metallopeptidase with thrombospondin type 1 motif 12)
- ADAMTS4 (ADAM metallopeptidase with thrombospondin type 1 motif 4)
- CTSL (cathepsin L)
- EDEM2 (ER degradation enhancing alpha-mannosidase like protein 2)
- EDEM3 (ER degradation enhancing alpha-mannosidase like protein 3)
- FBXO17 (F-box protein 17)
- FBXO2 (F-box protein 2)
- FBXO27 (F-box protein 27)
- FBXO44 (F-box protein 44)
- FBXO6 (F-box protein 6)
- GLB1 (galactosidase beta 1)
- MAN2B1 (mannosidase alpha class 2B member 1)
- MAN2B2 (mannosidase alpha class 2B member 2)
- MANBA (mannosidase beta)
- MMP12 (matrix metallopeptidase 12)
- NCCRP1 (NCCRP1, F-box associated domain containing)
- NEU2 (neuraminidase 2)
- NEU4 (neuraminidase 4)
- NGLY1 (N-glycanase 1)
- OGA (O-GlcNAcase)
- STT3B (STT3 oligosaccharyltransferase complex catalytic subunit B)

Gene list: Glycoprotein Catabolic Process (GO:0006516)
